Organism: Mus musculus (genes given as human orthologs)
Source: Harmonizome dataset Allen Brain Atlas Adult Mouse Brain Tissue Gene Expression Profiles
Set type: tissue
Association: gene-tissue associations by differential expression of gene across tissues
Measurement: gene expression by in situ hybridization

High expression (698):
KIF23, CD44, ANXA7, IL1RAPL2, CDC25B, CPE, GRM2, PDE4A, ACOT1, AFDN, DPPA2, CEP170B, PPP1R3B, TMEM44, NDEL1, HS6ST3, TIMM8B, DCC, MDFIC, HSD17B6, TAF9, TPD52, CBY3, TMEM255B, PLXDC2,
ASGR1, TCEAL6, CFAP52, TRIM23, SFXN3, MYOCD, GALNT18, TRPV6, MYCT1, RXFP1, LLGL2, CNEP1R1, TRPC5, BNIP1, TVP23B, KIFAP3, ARF1, PLCH1, VMO1, GORASP1, STAG1, PIM2, PTPRN2, PGAM5, FYB2,
ARSB, BRD9, SLC6A7, MACO1, CCDC148, PPP4R3B, SLC17A5, TRPS1, FBF1, ENOPH1, BNIP3L, ROGDI, NR4A2, TEX264, CEMIP, FERD3L, PURB, AGBL4, RBFA, SBDS, SATB1, SCN2A, GMIP, ATAD1, UBE2Q1,
LHX2, KLF5, NT5M, ATP10A, DENND4A, IDH3A, HTR1A, GSK3B, MRPL55, SLC52A2, UBIAD1, LMBRD1, PRLHR, GTF3C1, ATP5IF1, LIMA1, ILF2, ZNF648, IPO11, SLC25A36, DSC3, BMAL2, L3MBTL3, ENY2, MAP2K4,
EDAR, ARFGAP3, C1orf116, DDX42, POLR2C, MUCL3, EPHA3, HOOK2, SRP14, CDH2, CTSG, CREB3, WARS1, CPT1C, TXNDC15, ADCY8, RSPO2, TMEM38A, CDH10, CHEK1, ARL8A, A1CF, ZNF366, PTPRK, UIMC1,
URI1, SNX5, ZMAT2, NLGN2, COA5, YME1L1, PSMD2, GPRASP1, EFTUD2, ATP5F1D, TSPAN13, FETUB, TOPORS, LACTB, GPCPD1, METRNL, NPM2, IRX6, PPM1L, THOC3, DIS3L2, PCK2, ADGRG2, RXRB, KAT14,
ANGPT1, SUGCT, SLC3A2, ABCA6, MAN2B1, EPHA5, ZNF236, API5, NUCKS1, EFR3A, MACROD2, PPP2CA, TCF4, PODNL1, SLC10A7, ARFIP2, MAPK14, GPD2, PHYHIP, LARP1, TGFBRAP1, ARL6IP5, TCEAL5, VPS26A, ARID4B,
ABCA8, HSH2D, IFT38, NOTUM, RUBCN, SAMD7, MYL6, JAG2, FEM1A, GAPDHS, SCN11A, CNTNAP3, OLA1, CD207, TAFA2, GPKOW, SIGLEC10, BMP4, TRIM38, SLC34A3, PSMD3, MED20, COMMD4, KPNA3, ARL8B,
HERC2, DNAH5, ARL11, CHMP1A, OXR1, PTH2R, TNPO3, EXOSC6, PPP1R15B, CHRD, LARS1, SEC16A, NCEH1, NECAB1, C6orf141, MEGF8, AVPR2, GPR61, GAL3ST3, POLA2, ADNP2, RTF2, HHIPL2, ADGRA3, PXMP2,
FOXD3, LRWD1, AFG3L2, USP10, TEX26, OGA, LNX2, CNRIP1, HSPBP1, PLA2G15, GJB2, NUAK1, BCL2L2, CLCN2, DR1, DCAF7, RBFOX2, ZDHHC5, SPMIP8, TMUB2, XPOT, USP7, EIF2AK4, SERPINB4, RUNDC3B,
PRNP, TMEM247, FNDC3A, USH1C, STUB1, PTCRA, CENPT, GABRA5, SNRNP27, TIPE3, PPP2CB, TENM4, PTGES3L, RBM15B, CDH20, UNC13B, EMC2, SELENOT, SLC8A1, LILRB3, FAM149B1, SEC14L3, MAPK8, BMP3, USP15,
RB1, SLC35A1, WDSUB1, RNF185, TIMM21, LACC1, MTBP, EEIG1, WASHC3, TMEFF1, HIGD2A, CCDC68, LHFPL1, H2AC25, DSN1, SPRY1, PRR23A, MSTN, BCL2L11, CKAP2, RPUSD1, SSU72, SLC25A44, CCDC182, UCHL5,
CCNY, CBLN4, PRPF38A, DNASE2B, LRRTM1, PCLAF, SLC1A2, OSBPL10, MZB1, RITA1, RPH3AL, ACVR1B, COPZ2, EFL1, RGS18, PRPF39, NFKBID, RNF10, STK38, NTSR1, NAA20, RARG, ATG10, SEC22A, DUSP4,
DNAJB13, OTOL1, FLVCR1, SNX10, MVP, TM9SF3, PXDN, ECD, ZDHHC21, PRKAA2, CCDC39, FLJ22184, RNFT2, ATG12, CNTD1, NACC1, CPPED1, CPNE6, VTA1, SPPL3, NOL10, GPR21, C11orf58, PSMA5, CASP7,
CD2BP2, MED30, PTRH2, PGM2, FDFT1, IRAK4, KIF2A, CDRT4, KIFBP, FAM53C, PCDHB5, CNBD2, FDX1, ZC3H14, DDX54, SEL1L, TMED9, PCF11, DPM2, PTN, CUX2, CSRNP2, TBC1D24, LRRC2, NOAZFP,
ZBTB33, ZDHHC7, NPPC, GNA12, MMADHC, SH3TC2, OS9, PBX2, MPDU1, RUSC2, ALDOA, CRK, NXNL1, ZER1, PODN, PGAM1, WDR18, POU2AF3, ROS1, ZFYVE27, ACP3, MOAP1, SH3BP2, GOLM2, NFATC4,
MRPS31, EXPH5, MPV17, APH1A, CCNG1, NEIL3, SPINK5, WDR83, SINHCAF, XKR5, ST3GAL5, QPCT, MICU2, AMBRA1, MRPL50, ANKZF1, BFAR, ADORA1, LRRC56, SOBP, GSG1L, MRPL37, ZBTB10, RCSD1, PTX3,
YJU2, COQ8A, COBLL1, GEMIN8, CAMK1, EIF1AX, HNRNPUL2, TBC1D19, FBXL6, CLDN1, BCLAF1, MTFP1, GDF5, ANAPC16, RGS3, GRIK3, HCAR1, ESS2, GMPR2, RAB10, SLC4A10, FGF2, BBLN, PURG, CLEC4F,
NAA15, CADM2, ACSS3, MYO9B, RBM6, RPL7L1, CENPH, ATP13A1, ANKRD26, C12orf57, ATRIP, PACS1, SAA1, ACTR1B, NFU1, FAM241B, PSMD11, EEF1AKMT1, CTRB2, ANKRD44, OPA1, POLR3H, CD300LF, RASAL1, AKIRIN1,
ZFP64, GOSR1, RNF181, PSPH, RBCK1, SLC17A4, WWOX, MRAS, PGGT1B, TRAPPC6B, MYBPC1, CMBL, ADAM7, PLCXD3, ABHD6, FIMP1, HS6ST1, FSTL4, TTC21B, CREB3L4, FBXO41, FAM81A, IL27, SWI5, RAB19,
SCNN1A, CEP55, YPEL1, UNCX, FXYD7, CYP8B1, LIM2, TBC1D7, ADGRA2, MED24, SRMS, HOXD1, POLK, HPS4, CCNH, KIF15, C5, CYB561, NCKAP1, HOXB3, GYPC, PIK3AP1, UBXN2B, KRI1, ELL2,
ALG3, PLXND1, TBCE, FANCG, TMEM68, HIC1, SNAP47, WFS1, LRRIQ1, SHTN1, ALDH1L2, DNM1L, LRFN4, SLC26A4, CLDN9, CLCA1, TMC6, SGTB, SPC24, TMEM245, EFNA2, FBXL5, MPP2, ST3GAL1, TMEM121B,
RGS7BP, ASRGL1, RHBDF1, CBX3, GLIS1, CCDC22, TNNT3, FOXN2, CNPY3, GNPTAB, CSF3R, DIO3, RIPOR2, FGF12, UBE2L6, TRIM56, GABPB2, ESRP1, HOXC11, LYSMD4, PGM2L1, NTAN1, KCTD14, TMEM98, NEUROD6,
C8orf34, GTF2F1, STRC, RP9, GNPDA1, SYN1, RNF130, PI4KA, CTPS2, SOX21, SERPINI1, DCBLD2, PAF1, DOK5, SAMD4B, BOP1, FBXO45, FKBP8, SNX12, OR4C45, CPA6, TBC1D8, BARX2, HMCES, TRPM8,
MDM4, ATP5MK, ZNF395, ATP5PD, DNAJC28, SERP2, UMOD, MYH14, CCDC146, SCN1B, POLR1E, APEX1, DBT, SKAP2, AKT3, MOB1A, MYOG, MTMR7, LAMA3, SIK2, ZNF428, TRRAP, VPS41, PAICS, SYNJ2,
ZNF593, FAM135A, GAB3, AGPAT5, SVOPL, CAD, CCN3, ZNF560, FHIP1B, NCOA2, BKGD, TSPYL5, PRICKLE3, SPRR1A, TTC19, IREB2, SRARP, RCVRN, CCDC169, CFAP58, SLC38A7, FMO4, ANKRD46, SERTM1, EXTL3,
CNGA2, UBR7, DHDH, BRI3, FBXO42, PIBF1, MRPL40, IFT22, PCDHB12, G6PC3, VIPR1, FAT1, LEMD3, USP1, TRIB2, UBXN11, ANGPTL7, ING4, SH3BP1, AP3B2, PRCP, MYH3, IFNGR2, FAM110D, EMC4,
UBL4B, MAP2K1, NEURL1, ERICH3, EHHADH, DPCD, CACNB4, BIRC7, KANSL1, CAV2, OCRL, GINS3, CFAP119, NEURL1B, TRAPPC3L, TIMM17B, CBLN3, HORMAD2, BIN3, TPPP, EPHA4, TFPT, ATP6V1E1

Low expression (765):
ZAN DIAPH3 UBE2T TMC7 CACNA1C ISCU PKNOX1 SKP1 EFHC2 ZNF205 SAT1 TXNDC8 MARCHF3 TRNT1 ZNF23 ACTR5 DYNC1H1 UPK3BL1 SLC35F2 UTS2 RRM2B RPL14 LONP2 MOSMO PPP1R27
SPTSSA CHRNA3 PAPLN SLC30A10 GIP PAPPA2 ARHGEF1 CUZD1 DYNLT2B PTX4 SRPK3 RBM5 TAFA4 UPK1B OR2AG1 FHIP2A PRCC GPAT3 CCL11 RAB21 TMOD1 OR13G1 TEDDM1 TEX46 ITGAV
ZSWIM5 PPP4R1 PLIN3 SCG2 STOML2 PGK1 PAIP2 ZSCAN10 NRIP2 ENPP4 GML COL11A1 MXRA8 UQCRC2 KCNE3 KPNA7 CSDC2 C11orf65 NAV1 MXD3 ITPKB C6orf163 ANGPTL6 LPIN1 SLC35A3
ZNF276 MUSK TSPAN7 ATRAID PHB1 RUSF1 FGF8 SLC30A9 PRC1 FKBP9 DNM3 MARCHF8 FCAMR PHF2 GMNN ERICH1 GLYAT CPSF1 SPAG7 FAM169A FAM3B SHANK2 FRS3 ANGPT4 SUFU
PDE7A PADI2 RSPH4A DLEC1 PKN2 H3C8 EIF4G1 COX4I1 GOLGB1 ZNF385A RNF216 PDHB WDFY4 KLF15 PLD5 TPRG1L C14orf119 CD82 ARRDC5 ELOVL4 PFDN5 RASSF8 FCGR2A JAK3 LIN7C
PLCE1 RTRAF MYRF UBE2Z SAR1B NFYC TEX56P TCHP IFT54 VMP1 HNRNPR LINGO4 MAPT PRRC2C ERMP1 CACUL1 LOC100132146 FAM234B FAM209B OASL MYCBPAP ENKUR GLP1R CLK1 RSPO1
UBE2O DNAJC5B CFAP126 SLC1A7 FBXO24 HAPLN2 PLP2 DCST1 DNAH1 SEC24C ZSCAN12 ERG MRPS15 PHACTR4 RIC8B SHOC1 SALL4 ADGRF5 RAB8A PGRMC2 RCAN2 ARHGAP21 RNF103 PTTG1IP TIMM29
SMAD9 SSRP1 CD14 ACYP2 PPP1R3F SLC4A9 ARHGAP36 DNAH8 KLF1 KYAT1 TMBIM1 POLA1 TJP1 PARVB PSMG2 CLEC14A MMEL1 NUP93 MED28 MYO1D GEM BCL2L1 CCDC110 CTNNAL1 PNMA3
MROH7 SLC5A9 DDX19B IL40 RTL8C ANKFN1 TSR2 ZYG11A UVSSA LMO7 ZPBP ZNRF4 MSANTD3 ZFX ASB1 DNMT3B OSBPL5 LRCOL1 RACK1 GLB1L NPHS1 ACTR1A COA8 PSTPIP2 ITGAL
PITX1 HADHA MAVS ZNF507 PLOD1 PER3 EPAS1 TPMT FRYL SNX3 RFX1 RAB13 IFNB1 ADCYAP1 CDK11A VWF CHD4 GABRG1 CD248 TBXA2R DYRK1A GRK5 SRR RHOB RASL11A
ALMS1 NFATC1 CASR RPL13A KANK3 MAP7 CA8 HSPA5 SIGLEC8 SNX29 OR10C1 LAMP2 STX2 ISL1 RAD9A IQCJ PLEKHH2 ADGB TMX3 INKA1 PCOLCE2 CEP164 SCRT2 PNN ST7
ADAMTS10 FTMT FAM151B TRMU KIZ MYH10 GNG7 SLC16A8 GP2 PEX6 CCNDBP1 CLEC10A DNMT1 RPL24 PLA2G1B PLEKHA2 GSTCD ZNF692 SCRN2 DYNC2I1 DDIAS ABCD3 MAB21L4 DCLRE1B ANXA1
CER1 NRG3 PARN LIMS2 KAT7 SMG9 ZFHX3 R3HDML MST1 TJP3 SCN10A ITGA9 PHACTR3 RNMT TMEM196 TCP11X2 PRPSAP2 SPESP1 NOL4L DAZAP2 ZNF454 DCP1B BBC3 NOL7 ITGB1
TMCO1 TM9SF4 NOXRED1 ANKRD23 OAS1 IDH2 SFPQ HOXB4 GSTZ1 ITM2A LRCH4 GK2 LSAMP FASTKD3 LRRC20 EXOC3L2 ZMYM5 UFC1 TOM1L2 CTSW CIB3 LPAR6 IL4I1 HAUS1 SLC38A10
GPHA2 GREB1 SIPA1L2 KLF7 DYNC2H1 GABRR1 OR6F1 PLCB4 VPS9D1 NOP10 THNSL1 DRD2 PARP12 ZBTB5 TUBGCP3 FAM114A2 ATP5PB CDKN1B TNS2 BMX EIF2AK2 DRAXIN ZNF687 PCDHB2 SLC22A3
ABHD4 UTS2B LAG3 CLDN12 SRD5A2 KLHL29 RARRES2 KAT2B PAX2 PLCD4 MEI4 RAB31 LMF1 STIL MTMR2 SARS1 RASSF9 SURF4 PKD1L2 TRPM3 RAG2 IER3IP1 ZC3H11D GIGYF2 UCK2
BMF LRP2BP ITGB1BP2 ARL6IP1 OR8D4 CREBZF COLEC11 AKNA HCN3 CKAP5 TTLL12 H1-8 CFH EXOC6 PSIP1 FOXJ1 NPC2 C17orf67 FLT1 TAF15 CLCF1 PAPSS1 ADAMTS5 RNF133 RBBP6
BRD10 RIT1 FXYD4 OAZ1 GPX2 ZFYVE1 MAPK15 PNMA8B CFAP95 DNAI7 HUWE1 SPATA33 MESD USP39 SHLD1 NDUFAF8 PLEKHG6 CDH5 DDC SNX14 LRRC3C GJA8 PNP LIPF ASPNAT
PTGDR2 PGLYRP2 RUFY2 RTL3 CELSR3 NHERF2 PPP6R3 GPHB5 PLEKHG2 SOX10 KCTD10 WNT4 SPSB1 ANGEL2 B4GALNT2 ATP1A4 SLC7A6 TKT CHRNE CCDC82 RPL8 LYPD5 TRPM7 EYA3 ZNF12
TMF1 SIN3B TPCN2 DHRS13 THADA FCER1G MZT2A OSER1 EPO FAM221A NOG PLIN4 MIDEAS CHAT COX19 KLRD1 TOP1 ST8SIA1 MYL12B SV2A GPR15 ARL3 ACRV1 TTYH2 MAP6D1
SYK SGMS1 ATXN2 SORBS3 KMT5A FAM221B PRLR COL11A2 PXYLP1 PRDX4 NT5C3A SRSF1 SPOP TRIP6 MITF RBM48 MUM1 AFAP1L1 IST1 SRP72 OSTC FKBP15 PIK3CG CCDC47 NODAL
PIKFYVE PIGX RASA4 ATP1B3 PRDM11 CAP1 CLEC5A BANK1 MRPS18C OR13A1 MSI1 ITIH2 SLC5A8 B3GNT1 HFM1 PSEN1 FGF18 OOSP2 SIGIRR AGO2 ZNF579 H1-6 XPR1 NPEPL1 GATA2
RHOC VAT1 HTR2B GNB3 PMM2 ERAS ARHGEF15 RND2 OC90 CDIN1 NCOA4 DNAAF3 PPY ANAPC5 VSX1 COTL1 LDLR ODAD1 ITIH5 STX16 TM4SF1 WBP1 SHLD2 SNRNP48 RBL2
TNFAIP6 DNAAF19 AK7 ADAM32 GPX1 PABPC4L NOVA1 HOXD9 CEACAM19 MRGPRX2 SLC35E4 TDRD1 RAB3GAP2 LMOD2 WDR35 DYDC2 EVX1 DDR1 TBC1D8B B3GALT5 FAR1 CFAP54 C6orf118 CDR2 FFAR4
TOP1MT HADHB HEPACAM2 ADAMTS3 ATRX ZNF35 GALNT15 PPT2 GRIK4 FZD1 AP2A1 PPHLN1 BPNT2 PIK3R4 GRM6 PEG3 TSTD2 RUFY1 BICRA ARMCX6 KLK6 SHOX2 PAPOLB IFI35 MYOM2
EN1 NEURL2 HGH1 ARL9 KCNA1 LY6D SLC27A4 ZBTB12 SLC23A3 MEIOB GSX1 COL13A1 NUP153 CAPN5 TRIM47 ANTKMT PCBD1 ANKDD1B KIAA0040 TMEM39A ARHGAP6 DTD1 CHORDC1 VCL ZBTB49
FRMPD4 PRDM9 RPAIN PM20D2 NXF1 ACTL7B CCDC42 BEGAIN TRAPPC11 NLRP12 TCF7L1 MRPL1 BTBD1 ITGAX WDR81 ZC4H2 EIF4A2 GPR75 IMPG2 SLC25A25 KCNK16 FST POLB PENK INPP5B
HABP4 OR2B11 ANO1 NHLRC3 MCMDC2 WDHD1 USP6NL RNF152 RP1 TBX2 PSAT1 CHMP2A TRIM50 POSTN PKHD1L1 KIF17 ZFHX4 SNUPN KLF2 CYP27A1 ACBD3 PCSK6 BIRC3 ACY3 ERLIN1
BMP6 DOCK11 POU4F1 NRG2 SBK3 SLC25A27 RECQL5 ING1 SPATA16 SMIM14 CHMP4C GOLPH3L SFR1 ALDH1L1 GPRIN2 HAS2 ID1 CREB3L2 SH3TC1 TMEM231 ADAMTS1 MTOR DLL1 MYO18A PRDX5
SH2D6 PFKFB3 RPL4 KIF13A TRIM14 SLC29A2 ELAVL2 INTS4 DNAJC11 PAX5 MECOM SGO2 TMEM250 PDXK CKAP2L PCDH11X STRAP REG1B ETNK1 PBX3 CFAP263 SLC5A12 RNF145 SEPTIN4 FXR1
LRP1B MRFAP1 TNFSF14 KCND1 TRIP4 SMG7 CAT AMD1 DOCK8 RMI1 HACL1 SYN3 ZDHHC22 TBK1 OR7A17

Gene set: Entorhinal area, medial part, dorsal zone, layer 3
